# regulation of adenylate cyclase-activating G protein-coupled receptor signaling pathway

Organism: Sus scrofa
Source: Gene Ontology annotations
Aspect: biological process
Evidence codes: IBA biological aspect of ancestor; IEA electronic annotation

Any process that modulates the frequency, rate or extent of an adenylate cyclase-activating G protein-coupled receptor signaling pathway.

Genes annotated directly (2):
- MRAP (melanocortin 2 receptor accessory protein): involved in, IBA
- RACK1 (receptor for activated C kinase 1): involved in, IEA

Further genes annotated to more specific terms (10):
- AGRP (agouti related neuropeptide)
- APLP1 (amyloid beta precursor like protein 1)
- ASIP (agouti signaling protein)
- ATP2B4 (ATPase plasma membrane Ca2+ transporting 4)
- CRTC3 (CREB regulated transcription coactivator 3)
- GSK3A (glycogen synthase kinase 3 alpha)
- MGRN1 (mahogunin ring finger 1)
- PDE2A (phosphodiesterase 2A)
- PDE3A (phosphodiesterase 3A)
- POMC (proopiomelanocortin)

Identifier: GO:0106070
Synonyms: regulation of adenylate cyclase-activating G-protein coupled receptor signaling pathway
Parent terms: is a regulation of G protein-coupled receptor signaling pathway
Regulates: regulates adenylate cyclase-activating G protein-coupled receptor signaling pathway
Child terms with annotated genes: positive regulation of adenylate cyclase-activating G protein-coupled receptor signaling pathway (2); negative regulation of adenylate cyclase-activating G protein-coupled receptor signaling pathway (8)
